Gene set: NIPA2
Species: Homo sapiens
Database: Harmonizome dataset Pathway Commons Protein-Protein Interactions
Description: non imprinted in Prader-Willi/Angelman syndrome 2. This gene encodes a possible magnesium transporter. This gene is located adjacent to the imprinted domain in the Prader-Willi syndrome deletion region of chromosome 15. Alternate splicing results in multiple transcript variants. Pseudogenes of this gene are found on chromosomes 3, 7 and 21.[provided by RefSeq, May 2010] (NCBI Entrez Gene Database, 81614)
Link: http://www.ncbi.nlm.nih.gov/gene/81614
Set type: interacting protein
Association: protein-protein associations from low-throughput or high-throughput protein-protein interaction data
Measurement: association by data aggregation

Genes (2):
- NRF1 (nuclear respiratory factor 1)
- UBC (ubiquitin C)
